Gene list: P3.p(WBbt:0006891)
Species: Caenorhabditis elegans
Database: WormEnrichr library Anatomic Associations WormBase 2018
Set type: genes associated with an anatomical structure

Genes (62):
plx-1 alg-1 lin-35 lin-17 eor-1 smo-1 gon-14 let-418 sel-2 lin-53 lin-39 cki-2 puf-8 sur-2 smp-1 nhr-25 chw-1 eps-8 pry-1 lin-31 sem-4 sem-5 alx-1 ref-2 eor-2
unc-62 evl-20 wdr-5.1 trr-1 set-16 sel-1 sur-5 lin-36 set-2 cki-1 dab-1 egl-18 lag-2 osm-11 ddb-1 set-1 acds-10 let-765 atg-4.1 dpy-22 vav-1 sel-8 lin-25 lip-1 let-60
mir-84 sop-3 bar-1 ect-2 let-502 apr-1 ceh-20 let-23 egl-17 lin-12 vrk-1 daf-12
